# Dermatan Sulfate Biosynthesis R-HSA-2022923

Organism: Homo sapiens
Source: Enrichr library Reactome 2022
Set type: genes taking part in a curated pathway
Resource: https://reactome.org/download-data

Genes (11):
BCAN, BGN, CHST14, CSPG4, CSPG5, DCN, DSE, DSEL, NCAN, UST, VCAN
